microRNA set: epithelial cell proliferation (GO:0050673)
Species: Homo sapiens
Database: miEAA, GO Annotations indirect mature

microRNAs (54):
hsa-miR-10b-5p, hsa-miR-6837-5p, hsa-miR-6890-5p, hsa-miR-6830-3p, hsa-miR-186-3p, hsa-miR-6741-5p, hsa-miR-6895-5p, hsa-miR-4421, hsa-miR-216b-5p, hsa-miR-4701-5p, hsa-miR-3671, hsa-miR-511-5p, hsa-miR-4762-5p, hsa-miR-7106-3p, hsa-miR-6865-3p, hsa-miR-411-5p, hsa-miR-335-5p, hsa-miR-1283, hsa-miR-193b-5p, hsa-miR-335-3p, hsa-miR-6748-3p, hsa-miR-548s, hsa-miR-4705, hsa-miR-7113-5p, hsa-miR-516b-3p,
hsa-miR-4662a-5p, hsa-miR-4685-5p, hsa-miR-7162-5p, hsa-miR-10a-5p, hsa-miR-2115-5p, hsa-miR-1245b-3p, hsa-miR-6868-5p, hsa-miR-6802-3p, hsa-miR-6841-3p, hsa-miR-124-3p, hsa-miR-1305, hsa-miR-4435, hsa-miR-5699-3p, hsa-miR-7152-5p, hsa-miR-588, hsa-miR-6826-5p, hsa-miR-7705, hsa-miR-516a-3p, hsa-miR-502-5p, hsa-miR-6832-5p, hsa-miR-607, hsa-miR-3187-3p, hsa-miR-1915-5p, hsa-miR-3977, hsa-miR-3918,
hsa-miR-3620-3p, hsa-miR-5580-5p, hsa-miR-6855-5p, hsa-miR-3170
